Relations of Homo sapiens MED6 in curated interaction databases, through Pathway Commons

MED6 interacts with ACAD11 (BioGRID) [PMID 24981860]; ACAD8 (HPRD) [PMID 10235267]; APOA2 (BioGRID) [PMID 24981860]; AR (IntAct/BioGRID) [PMID 33640491]; ARHGEF19 (BIND) [PMID 15808511]; ASCC2 (HPRD) [PMID 16169070]; ATG16L1 (BioGRID) [PMID 30196744]; ATP1B1 (BIND) [PMID 15808511]; BCL6 (BioGRID) [PMID 22668559]; BGLAP (BIND) [PMID 15808511]; BIRC5 (IntAct/BioGRID) [PMID 28514442, 33961781]; BRD4 (BioGRID) [PMID 32416067]; BRINP2 (BIND) [PMID 15808511]; C1orf35 (BIND) [PMID 15808511]; CBX4 (HPRD) [PMID 15175163]; CCNC (IntAct/BioGRID/HPRD) [PMID 9734358, 10024883, 10993082, 15175163, 24981860, 26186194 and 3 more]; CCNF (BioGRID) [PMID 33729478]; CCNH (IntAct) [PMID 33707221]; CDC20 (BIND) [PMID 15808511]; CDK11B (HPRD) [PMID 15175163]; CDK19 (IntAct/BioGRID) [PMID 15175163, 23602568, 24981860, 26186194, 26344197, 28514442 and 2 more]; CDK7 (IntAct) [PMID 33707221]; CDK8 (IntAct/DIP/BioGRID/HPRD) [PMID 9734358, 10024883, 10198638, 10882111, 11416138, 11867769 and 13 more]; COP1 (BIND) [PMID 15808511]; CREBBP (DIP) [PMID 16799563].
MED6 interacts with CRYAA (BioGRID) [PMID 33961781]; CSNK2A2 (IntAct/BioGRID) [PMID 26496610]; CSRP1 (BIND) [PMID 15808511]; CTDP1 (BioGRID) [PMID 16239144]; CUL1 (IntAct/DIP/BioGRID) [PMID 22479149]; CYP4A11 (BIND) [PMID 15808511]; DNALI1 (BIND) [PMID 15808511]; E2F2 (BIND) [PMID 15808511]; EBNA1BP2 (BIND) [PMID 15808511]; EGR1 (IntAct/BioGRID) [PMID 26496610]; EHMT2 (BioGRID) [PMID 18691967]; ERCC2 (IntAct) [PMID 33707221]; ERCC3 (IntAct) [PMID 33707221]; ESR1 (IntAct/BioGRID) [PMID 11867769, 31527615]; ESR2 (BioGRID) [PMID 11867769, 29509190]; FAAH (BIND) [PMID 15808511]; FASLG (BIND) [PMID 15808511]; FBXL19 (BioGRID) [PMID 33961781]; FBXW7 (BioGRID) [PMID 23322298, 25720964]; FZR1 (BioGRID) [PMID 33306668]; GTF2A1 (IntAct) [PMID 33707221]; GTF2A2 (IntAct) [PMID 33707221]; GTF2B (IntAct) [PMID 33707221]; GTF2E1 (IntAct) [PMID 33707221]; GTF2E2 (IntAct) [PMID 33707221].
MED6 interacts with GTF2F1 (IntAct) [PMID 33707221]; GTF2F2 (IntAct) [PMID 33707221]; GTF2H1 (IntAct) [PMID 33707221]; GTF2H2 (IntAct) [PMID 33707221]; GTF2H3 (IntAct) [PMID 33707221]; GTF2H4 (IntAct) [PMID 33707221]; GTF2H5 (IntAct) [PMID 33707221]; H2AC20 (BIND) [PMID 15808511]; H2AC25 (BIND) [PMID 15808511]; H4C1 (BioGRID) [PMID 30804502]; H4C11 (BioGRID) [PMID 30804502]; H4C12 (BioGRID) [PMID 30804502]; H4C13 (BioGRID) [PMID 30804502]; H4C14 (BioGRID) [PMID 30804502]; H4C15 (BioGRID) [PMID 30804502]; H4C16 (BioGRID) [PMID 30804502]; H4C2 (BioGRID) [PMID 30804502]; H4C3 (BioGRID) [PMID 30804502]; H4C4 (BioGRID) [PMID 30804502]; H4C5 (BioGRID) [PMID 30804502]; H4C6 (BioGRID) [PMID 30804502]; H4C8 (BioGRID) [PMID 30804502]; H4C9 (BioGRID) [PMID 30804502]; HECTD1 (BioGRID) [PMID 29511261]; HSD17B7 (BIND) [PMID 15808511].
MED6 interacts with ITGB3BP (BIND) [PMID 15808511]; JUN (BIND) [PMID 15808511]; KCNAB2 (BIND) [PMID 15808511]; KIF15 (IntAct/BioGRID) [PMID 26496610]; LGALS8 (BIND) [PMID 15808511]; LHX4 (BIND) [PMID 15808511]; MAN1A2 (BIND) [PMID 15808511]; MCL1 (BIND) [PMID 15808511]; MED1 (IntAct/DIP/BioGRID/HPRD) [PMID 10024883, 10235267, 14983011, 15175163, 15989967, 16799563 and 9 more]; MED10 (IntAct/BioGRID) [PMID 10993082, 12584197, 14576168, 15175163, 15989967, 22939629 and 6 more]; MED11 (IntAct/BioGRID/HPRD) [PMID 15175163, 22939629, 24882805, 24981860, 26344197, 33707221 and 1 more]; MED12 (IntAct/BioGRID/HPRD) [PMID 10235267, 15175163, 20133760, 22939629, 24981860, 26344197 and 4 more]; MED12L (BioGRID) [PMID 24981860]; MED13 (IntAct/BioGRID/HPRD) [PMID 10235267, 15175163, 24981860, 26344197, 29568061]; MED13L (IntAct/BioGRID) [PMID 15175163, 24981860, 26344197]; MED14 (IntAct/BioGRID/HPRD) [PMID 9734358, 10024883, 10235267, 15175163, 24882805, 24981860 and 3 more]; MED15 (IntAct/DIP/BioGRID/HPRD) [PMID 10235267, 14657022, 14983011, 15175163, 16799563, 24882805 and 3 more]; MED16 (IntAct/BioGRID/HPRD) [PMID 15175163, 24882805, 24981860, 26344197, 33707221, 35271311]; MED17 (IntAct/BioGRID/HPRD) [PMID 15175163, 24882805, 24981860, 26344197, 33707221, 33961781 and 1 more]; MED18 (IntAct/BioGRID/HPRD) [PMID 15175163, 20133760, 24882805, 24981860, 26344197, 28514442 and 2 more]; MED19 (IntAct/BioGRID/HPRD) [PMID 14576168, 15175163, 21729782, 23563140, 24882805, 24981860 and 6 more]; MED20 (IntAct/BioGRID/HPRD) [PMID 15175163, 24882805, 24981860, 25281560, 26344197, 33707221 and 2 more]; MED21 (IntAct/BioGRID/HPRD) [PMID 9734358, 10024883, 15175163, 22939629, 24882805, 24981860 and 4 more]; MED22 (IntAct/BioGRID/HPRD) [PMID 15175163, 24882805, 24981860, 33707221, 33961781, 35271311]; MED23 (IntAct/BioGRID/HPRD) [PMID 10235267, 10993082, 15175163, 24882805, 25281560, 33707221 and 2 more].
MED6 interacts with MED24 (IntAct/BioGRID/HPRD) [PMID 10024883, 15175163, 24882805, 24981860, 26344197, 33707221 and 2 more]; MED25 (IntAct/BioGRID/HPRD) [PMID 10235267, 14657022, 14983011, 15175163, 17641689, 24882805 and 2 more]; MED26 (IntAct/BioGRID/HPRD) [PMID 15175163, 21729782, 24882805, 24981860]; MED27 (IntAct/BioGRID) [PMID 15175163, 24882805, 24981860, 26344197, 33707221, 35271311]; MED28 (IntAct/BioGRID/HPRD) [PMID 15175163, 20133760, 22939629, 24882805, 24981860, 33707221 and 2 more]; MED29 (IntAct/BioGRID/HPRD) [PMID 14576168, 15175163, 22939629, 24882805, 24981860, 26344197 and 3 more]; MED30 (IntAct/BioGRID/HPRD) [PMID 12584197, 15175163, 15989967, 18691967, 24882805, 24981860 and 2 more]; MED31 (IntAct/BioGRID/HPRD) [PMID 15175163, 24882805, 24981860, 33707221, 35271311]; MED4 (IntAct/BioGRID/HPRD) [PMID 15175163, 22939629, 24882805, 24981860, 25281560, 26344197 and 3 more]; MED7 (IntAct/BioGRID/HPRD) [PMID 15175163, 22939629, 24882805, 24981860, 26186194, 28514442 and 3 more]; MED8 (IntAct/BioGRID/HPRD) [PMID 10235267, 12584197, 14576168, 15175163, 24882805, 24981860 and 3 more]; MED9 (IntAct/BioGRID/HPRD) [PMID 14638676, 15175163, 24882805, 24981860, 27684187, 33707221 and 1 more]; MICU1 (HPRD) [PMID 10235267]; MNAT1 (IntAct) [PMID 33707221]; MYZAP (BioGRID) [PMID 24981860]; NLE1 (BioGRID) [PMID 37689310]; NPM1 (BioGRID) [PMID 15808511]; NR5A2 (BIND) [PMID 15808511]; NUDCD1 (IntAct) [PMID 29021621]; PARP1 (BIND/BioGRID/HPRD) [PMID 15808511, 16204234]; PEX19 (BIND) [PMID 15808511]; PI4KB (BIND) [PMID 15808511]; PINK1 (BIND) [PMID 15808511]; PIP5K1A (BIND) [PMID 15808511]; PLPP3 (BIND) [PMID 15808511].
MED6 interacts with PML (BioGRID) [PMID 15808511]; POGZ (BIND) [PMID 15808511]; POLR2A (IntAct/BioGRID) [PMID 24981860, 33707221, 35271311]; POLR2B (IntAct/BioGRID) [PMID 24981860, 33707221, 35271311]; POLR2C (IntAct/BioGRID) [PMID 24981860, 33707221, 35271311]; POLR2D (IntAct/BioGRID) [PMID 24981860, 33707221, 35271311]; POLR2E (IntAct/BioGRID) [PMID 24981860, 33707221, 35271311]; POLR2F (IntAct/BioGRID) [PMID 24981860, 33707221]; POLR2G (IntAct/BioGRID) [PMID 24981860, 26496610, 33707221]; POLR2H (IntAct/BioGRID) [PMID 24981860, 33707221]; POLR2I (IntAct/BioGRID) [PMID 24981860, 33707221]; POLR2J (IntAct/BioGRID) [PMID 24981860, 33707221]; POLR2K (IntAct) [PMID 33707221]; POLR2L (IntAct) [PMID 33707221]; POLR2M (IntAct/BioGRID) [PMID 24981860]; PSEN2 (BIND) [PMID 15808511]; PSMB4 (BIND) [PMID 15808511]; PSMD4 (BIND) [PMID 15808511]; PTGS2 (BIND) [PMID 15808511]; RAD54L (BIND) [PMID 15808511]; RARA (BIND/BioGRID/HPRD) [PMID 15808511]; RFX5 (BIND) [PMID 15808511]; RGS4 (BIND) [PMID 15808511]; RPAP2 (BioGRID) [PMID 24981860]; RPL11 (IntAct/BioGRID) [PMID 30021884].
MED6 interacts with S100A4 (BIND) [PMID 15808511]; SAMD13 (BIND) [PMID 15808511]; SCAF4 (BioGRID) [PMID 24981860]; SELENBP1 (BIND) [PMID 15808511]; SHC1 (BIND) [PMID 15808511]; SKP1 (BioGRID) [PMID 22479149]; SLC2A5 (BIND) [PMID 15808511]; SMAD1 (IntAct/BioGRID/HPRD) [PMID 12167862, 27703004]; SMAD2 (IntAct/BioGRID/HPRD) [PMID 12167862]; SMAD3 (BioGRID) [PMID 12167862]; SMARCA4 (BioGRID) [PMID 22668559]; SNX27 (BIND) [PMID 15808511]; SPRR1A (BIND) [PMID 15808511]; SREBF1 (IntAct/DIP/BioGRID) [PMID 10235267, 11834832, 16799563]; SREBF2 (IntAct/DIP) [PMID 16799563]; STN1 (BioGRID) [PMID 20133760]; SUZ12 (BioGRID) [PMID 22668559]; TACC2 (HPRD) [PMID 15175163]; TADA2A (BioGRID) [PMID 20508642]; TARDBP (BioGRID) [PMID 24825905]; TBP (IntAct) [PMID 33707221]; THRA (BioGRID/HPRD) [PMID 10198638, 14576168]; TNFSF18 (BIND) [PMID 15808511]; TNRC6A (BioGRID) [PMID 28813667]; TP53BP1 (IntAct/BioGRID) [PMID 29656893].
MED6 interacts with TP53BP2 (BIND) [PMID 15808511]; TRAF5 (BIND) [PMID 15808511]; TRIM58 (BIND) [PMID 15808511]; TUFT1 (BIND) [PMID 15808511]; UBR5 (BioGRID) [PMID 31365120]; VDR (BioGRID) [PMID 10198638, 10235266]; VPS72 (BIND) [PMID 15808511]; XPR1 (BIND) [PMID 15808511]; ZC3H13 (BioGRID) [PMID 20133760]; ZCCHC10 (BioGRID) [PMID 33961781]; ZNF687 (BIND) [PMID 15808511].
MED6 is in a complex with ACAD8 (CORUM) [PMID 10235267]; CCNC (CORUM) [PMID 9734358, 10024883, 10198638, 10882111, 11416138, 11834832 and 3 more]; CDK19 (CORUM) [PMID 15175163]; CDK8 (CORUM) [PMID 9734358, 10024883, 10198638, 10882111, 11416138, 11834832 and 4 more]; EP300 (CORUM) [PMID 11867769]; ESR1 (CORUM) [PMID 11867769]; ESR2 (CORUM) [PMID 11867769]; MED1 (IntAct/CORUM) [PMID 9637681, 10024883, 10198638, 10235266, 10235267, 10882111 and 8 more]; MED10 (IntAct/CORUM) [PMID 9734358, 10198638, 10882111, 11867769, 14576168, 14681455 and 2 more]; MED11 (IntAct/CORUM) [PMID 14576168, 14681455, 15175163, 35725906]; MED12 (CORUM) [PMID 9637681, 10198638, 10235266, 10235267, 10882111, 11834832 and 3 more]; MED13 (CORUM) [PMID 9637681, 10198638, 10235266, 10235267, 10882111, 11834832 and 4 more]; MED13L (CORUM) [PMID 14576168, 15175163]; MED14 (IntAct/CORUM) [PMID 9637681, 9734358, 10024883, 10198638, 10235266, 10235267 and 10 more]; MED15 (IntAct/CORUM) [PMID 10235267, 11834832, 14576168, 14657022, 14681455, 15175162 and 2 more]; MED16 (IntAct/CORUM) [PMID 9637681, 10198638, 10235266, 10882111, 11867769, 14576168 and 5 more]; MED17 (IntAct/CORUM) [PMID 9637681, 10198638, 10235266, 10235267, 10882111, 11834832 and 7 more]; MED18 (IntAct/CORUM) [PMID 14576168, 14681455, 15175162, 15175163, 35725906]; MED19 (IntAct/CORUM) [PMID 14576168, 14681455, 15175163, 35725906]; MED20 (IntAct/CORUM) [PMID 10882111, 11867769, 14576168, 14681455, 15175163, 35725906]; MED21 (IntAct/CORUM) [PMID 9734358, 10024883, 10198638, 10882111, 11834832, 11867769 and 4 more]; MED22 (IntAct/CORUM) [PMID 14576168, 14681455, 15175163, 35725906]; MED23 (IntAct/CORUM) [PMID 9637681, 9734358, 10235266, 10235267, 11416138, 11834832 and 7 more]; MED24 (IntAct/CORUM) [PMID 9637681, 10024883, 10198638, 10235266, 10235267, 10882111 and 7 more]; MED25 (IntAct/CORUM) [PMID 10235267, 11834832, 14576168, 14657022, 14681455, 15175163 and 1 more].
MED6 is in a complex with MED26 (IntAct/CORUM) [PMID 9637681, 10235266, 10235267, 11834832, 14576168, 14657022 and 3 more]; MED27 (IntAct/CORUM) [PMID 10198638, 10882111, 14576168, 14681455, 15175163, 35725906]; MED28 (IntAct/CORUM) [PMID 14681455, 15175163, 35725906]; MED29 (IntAct/CORUM) [PMID 14576168, 14681455, 15175163, 35725906]; MED30 (IntAct/CORUM) [PMID 14576168, 14681455, 15175163, 35725906]; MED31 (IntAct/CORUM) [PMID 10024883, 10198638, 10882111, 14576168, 14681455, 15175163 and 1 more]; MED4 (IntAct/CORUM) [PMID 9637681, 10198638, 10235266, 10235267, 14576168, 14681455 and 3 more]; MED7 (IntAct/CORUM) [PMID 9637681, 10235266, 10235267, 10882111, 11834832, 11867769 and 7 more]; MED8 (IntAct/CORUM) [PMID 10235267, 14576168, 14681455, 15175163, 35725906]; MED9 (IntAct/CORUM) [PMID 14681455, 15175163, 35725906]; NCOA1 (CORUM) [PMID 11867769]; OPA1 (CORUM) [PMID 14576168]; PARP1 (CORUM) [PMID 15808511]; RXRB (CORUM) [PMID 9637681, 10235266]; THRA (CORUM) [PMID 10198638]; THRAP3 (CORUM) [PMID 10198638, 10882111]; VDR (CORUM) [PMID 9637681, 10235266].